Gene group: Goliath ubiquitin ligases (E3-GOL)
Species: Drosophila melanogaster
Database: FlyBase gene groups
Identifier: FBgg0000104
Parent terms: subgroup of Ring domain e3 ubiquitin ligases (E3-RING)

Members (2):
- gol (goliath)
- gzl (godzilla E3 ubiquitin protein ligase)
